Gene set: NUCLEAR PORE
Organism: Homo sapiens
Source: Enrichr library COMPARTMENTS Curated 2025
Set type: proteins located in a subcellular compartment
Resource: https://compartments.jensenlab.org/Search

Genes (90):
- AAAS (aladin WD repeat nucleoporin)
- AGFG1 (ArfGAP with FG repeats 1)
- AHCTF1 (AT-hook containing transcription factor 1)
- BICD2 (BICD cargo adaptor 2)
- CETN2 (centrin 2)
- CETN3 (centrin 3)
- CHMP1A (charged multivesicular body protein 1A)
- CHMP1B (charged multivesicular body protein 1B)
- CHMP2A (charged multivesicular body protein 2A)
- CHMP2B (charged multivesicular body protein 2B)
- CHMP4B (charged multivesicular body protein 4B)
- CHMP4C (charged multivesicular body protein 4C)
- CHMP5 (charged multivesicular body protein 5)
- CHMP6 (charged multivesicular body protein 6)
- CHMP7 (charged multivesicular body protein 7)
- DDX19B (DEAD-box helicase 19B)
- EIF5AL1 (eukaryotic translation initiation factor 5A like 1)
- ENY2 (ENY2 transcription and export complex 2 subunit)
- GLE1 (GLE1 RNA export mediator)
- IPO5 (importin 5)
- IPO7 (importin 7)
- KPNA1 (karyopherin subunit alpha 1)
- KPNA3 (karyopherin subunit alpha 3)
- KPNA4 (karyopherin subunit alpha 4)
- KPNB1 (karyopherin subunit beta 1)
- MAD1L1 (mitotic arrest deficient 1 like 1)
- MAD2L1 (mitotic arrest deficient 2 like 1)
- MCM3AP (minichromosome maintenance complex component 3 associated protein)
- MX2 (MX dynamin like GTPase 2)
- NDC1 (NDC1 transmembrane nucleoporin)
- NPAP1 (nuclear pore associated protein 1)
- NUP107 (nucleoporin 107)
- NUP133 (nucleoporin 133)
- NUP153 (nucleoporin 153)
- NUP155 (nucleoporin 155)
- NUP160 (nucleoporin 160)
- NUP188 (nucleoporin 188)
- NUP205 (nucleoporin 205)
- NUP210 (nucleoporin 210)
- NUP210L (nucleoporin 210 like)
- NUP214 (nucleoporin 214)
- NUP35 (nucleoporin 35)
- NUP37 (nucleoporin 37)
- NUP42 (nucleoporin 42)
- NUP43 (nucleoporin 43)
- NUP50 (nucleoporin 50)
- NUP54 (nucleoporin 54)
- NUP58 (nucleoporin 58)
- NUP62 (nucleoporin 62)
- NUP85 (nucleoporin 85)
- NUP88 (nucleoporin 88)
- NUP93 (nucleoporin 93)
- NUP98 (nucleoporin 98 and 96 precursor)
- NUTF2 (nuclear transport factor 2)
- NXT1 (nuclear transport factor 2 like export factor 1)
- NXT2 (nuclear transport factor 2 like export factor 2)
- PCID2 (PCI domain containing 2)
- POM121 (POM121 transmembrane nucleoporin)
- POM121C (POM121 transmembrane nucleoporin C)
- POM121L2 (POM121 transmembrane nucleoporin like 2)
- RAN (RAN, member RAS oncogene family)
- RANBP1 (RAN binding protein 1)
- RANBP17 (RAN binding protein 17)
- RANBP2 (RAN binding protein 2)
- RANBP3 (RAN binding protein 3)
- RANBP3L (RAN binding protein 3 like)
- RANGAP1 (Ran GTPase activating protein 1)
- RGPD1 (RANBP2 like and GRIP domain containing 1)
- RGPD2 (RANBP2 like and GRIP domain containing 2)
- RGPD3 (RANBP2 like and GRIP domain containing 3)
- RGPD4 (RANBP2 like and GRIP domain containing 4)
- RGPD5 (RANBP2 like and GRIP domain containing 5)
- RGPD6 (RANBP2 like and GRIP domain containing 6)
- RGPD8 (RANBP2 like and GRIP domain containing 8)
- RNASE7 (ribonuclease A family member 7)
- RNF103-CHMP3 (RNF103-CHMP3 readthrough)
- SEC13 (SEC13 homolog, nuclear pore and COPII component)
- SEH1L (SEH1 like nucleoporin)
- SENP2 (SUMO specific peptidase 2)
- SNUPN (snurportin 1)
- SUMO1 (small ubiquitin like modifier 1)
- TNKS (tankyrase)
- TPR (translocated promoter region, nuclear basket protein)
- UBE2I (ubiquitin conjugating enzyme E2 I)
- VPS4A (vacuolar protein sorting 4 homolog A)
- VPS4B (vacuolar protein sorting 4 homolog B)
- XPO4 (exportin 4)
- XPO7 (exportin 7)
- XPOT (exportin for tRNA)
- ZC3HC1 (zinc finger C3HC-type containing 1)
